cyclin D1-CDK4 complex
Xenopus tropicalis, Gene Ontology annotations

A protein complex consisting of cyclin D1 and cyclin-dependent kinase 4 (CDK4). Cyclins are characterized by periodicity in protein abundance throughout the cell cycle. Cyclin-dependent kinases represent a family of serine/threonine protein kinases that become active upon binding to a cyclin regulatory partner.

Identifier: GO:0097128
Parent terms: is a cyclin-dependent protein kinase holoenzyme complex
Aspect: cellular component
Evidence codes: IBA biological aspect of ancestor

Genes annotated directly (1):
- cdk4 (cyclin-dependent kinase 4): part of, IBA
